Organism: Homo sapiens
Source: Harmonizome dataset HPO Gene-Disease Associations
Set type: phenotype
Association: gene-phenotype associations by mapping disease genes to disease phenotypes
Measurement: association by data aggregation

Genes (135):
- AARS2 (alanyl-tRNA synthetase 2, mitochondrial)
- ABHD12 (abhydrolase domain containing 12, lysophospholipase)
- ACO2 (aconitase 2)
- ACY1 (aminoacylase 1)
- ADSL (adenylosuccinate lyase)
- AFG3L2 (AFG3 like matrix AAA peptidase subunit 2)
- ALG3 (ALG3 alpha-1,3- mannosyltransferase)
- ANO10 (anoctamin 10)
- AP4E1 (adaptor related protein complex 4 subunit epsilon 1)
- AP4M1 (adaptor related protein complex 4 subunit mu 1)
- APTX (aprataxin)
- ATP2B3 (ATPase plasma membrane Ca2+ transporting 3)
- ATP8A2 (ATPase phospholipid transporting 8A2)
- ATXN10 (ataxin 10)
- ATXN3 (ataxin 3)
- ATXN8 (ataxin 8)
- ATXN8OS (ATXN8 opposite strand lncRNA)
- BCAP31 (B cell receptor associated protein 31)
- BCS1L (BCS1 ubiquinol-cytochrome c reductase complex chaperone)
- BEAN1 (brain expressed associated with NEDD4 1)
- BTD (biotinidase)
- CACNA1A (calcium voltage-gated channel subunit alpha1 A)
- CLN8 (CLN8 transmembrane ER and ERGIC protein)
- COG5 (component of oligomeric golgi complex 5)
- COG8 (component of oligomeric golgi complex 8)
- COL18A1 (collagen type XVIII alpha 1 chain)
- COL4A1 (collagen type IV alpha 1 chain)
- COQ2 (coenzyme Q2, polyprenyltransferase)
- COQ8A (coenzyme Q8A)
- COQ9 (coenzyme Q9)
- CTSD (cathepsin D)
- CTSF (cathepsin F)
- CYP27A1 (cytochrome P450 family 27 subfamily A member 1)
- DNMT1 (DNA methyltransferase 1)
- DPM1 (dolichyl-phosphate mannosyltransferase subunit 1, catalytic)
- EEF2 (eukaryotic translation elongation factor 2)
- ELOVL4 (ELOVL fatty acid elongase 4)
- ELOVL5 (ELOVL fatty acid elongase 5)
- ERCC3 (ERCC excision repair 3, TFIIH core complex helicase subunit)
- ERCC6 (ERCC excision repair 6, chromatin remodeling factor)
- EXOSC3 (exosome component 3)
- FA2H (fatty acid 2-hydroxylase)
- FARS2 (phenylalanyl-tRNA synthetase 2, mitochondrial)
- FBXL4 (F-box and leucine rich repeat protein 4)
- FGF14 (fibroblast growth factor 14)
- FKRP (fukutin related protein)
- FMR1 (fragile X messenger ribonucleoprotein 1)
- FOXRED1 (FAD dependent oxidoreductase domain containing 1)
- GBA2 (glucosylceramidase beta 2)
- GJB1 (gap junction protein beta 1)
- GRM1 (glutamate metabotropic receptor 1)
- GRN (granulin precursor)
- HEPACAM (hepatic and glial cell adhesion molecule)
- HSD17B4 (hydroxysteroid 17-beta dehydrogenase 4)
- ITPR1 (inositol 1,4,5-trisphosphate receptor type 1)
- KCNC3 (potassium voltage-gated channel subfamily C member 3)
- KCND3 (potassium voltage-gated channel subfamily D member 3)
- KCNJ10 (potassium inwardly rectifying channel subfamily J member 10)
- KCTD7 (potassium channel tetramerization domain containing 7)
- KIF1A (kinesin family member 1A)
- KIF1C (kinesin family member 1C)
- L2HGDH (L-2-hydroxyglutarate dehydrogenase)
- MAN2B1 (mannosidase alpha class 2B member 1)
- MARS2 (methionyl-tRNA synthetase 2, mitochondrial)
- MCOLN1 (mucolipin TRP cation channel 1)
- MFSD8 (major facilitator superfamily domain containing 8)
- MRE11 (MRE11 double strand break repair nuclease)
- MVK (mevalonate kinase)
- MYH3 (myosin heavy chain 3)
- NDUFA1 (NADH:ubiquinone oxidoreductase subunit A1)
- NDUFA11 (NADH:ubiquinone oxidoreductase subunit A11)
- NDUFAF1 (NADH:ubiquinone oxidoreductase complex assembly factor 1)
- NDUFAF2 (NADH:ubiquinone oxidoreductase complex assembly factor 2)
- NDUFAF3 (NADH:ubiquinone oxidoreductase complex assembly factor 3)
- NDUFAF4 (NADH:ubiquinone oxidoreductase complex assembly factor 4)
- NDUFAF5 (NADH:ubiquinone oxidoreductase complex assembly factor 5)
- NDUFB3 (NADH:ubiquinone oxidoreductase subunit B3)
- NDUFB9 (NADH:ubiquinone oxidoreductase subunit B9)
- NDUFS1 (NADH:ubiquinone oxidoreductase core subunit S1)
- NDUFS2 (NADH:ubiquinone oxidoreductase core subunit S2)
- NDUFS3 (NADH:ubiquinone oxidoreductase core subunit S3)
- NDUFS4 (NADH:ubiquinone oxidoreductase subunit S4)
- NDUFS6 (NADH:ubiquinone oxidoreductase subunit S6)
- NDUFV1 (NADH:ubiquinone oxidoreductase core subunit V1)
- NDUFV2 (NADH:ubiquinone oxidoreductase core subunit V2)
- NOP56 (NOP56 ribonucleoprotein)
- NUBPL (NUBP iron-sulfur cluster assembly factor, mitochondrial)
- PCNA (proliferating cell nuclear antigen)
- PDYN (prodynorphin)
- PIGN (phosphatidylinositol glycan anchor biosynthesis class N)
- PIK3R5 (phosphoinositide-3-kinase regulatory subunit 5)
- PLA2G6 (phospholipase A2 group VI)
- PNPLA6 (patatin like domain 6, lysophospholipase)
- POLG (DNA polymerase gamma, catalytic subunit)
- POLG2 (DNA polymerase gamma 2, accessory subunit)
- POLR3A (RNA polymerase III subunit A)
- PPP2R2B (protein phosphatase 2 regulatory subunit Bbeta)
- PRKCG (protein kinase C gamma)
- PRNP (prion protein (Kanno blood group))
- RARS2 (arginyl-tRNA synthetase 2, mitochondrial)
- RNASEH2A (ribonuclease H2 subunit A)
- RNF216 (ring finger protein 216)
- RUBCN (rubicon autophagy regulator)
- SCARB2 (scavenger receptor class B member 2)
- SEPSECS (Sep (O-phosphoserine) tRNA:Sec (selenocysteine) tRNA synthase)
- SERAC1 (serine active site containing 1)
- SETX (senataxin)
- SIL1 (SIL1 nucleotide exchange factor)
- SLC33A1 (solute carrier family 33 member 1)
- SLC9A6 (solute carrier family 9 member A6)
- SPART (spartin)
- SPG7 (SPG7 matrix AAA peptidase subunit, paraplegin)
- SPTAN1 (spectrin alpha, non-erythrocytic 1)
- SPTBN2 (spectrin beta, non-erythrocytic 2)
- STT3A (STT3 oligosaccharyltransferase complex catalytic subunit A)
- STT3B (STT3 oligosaccharyltransferase complex catalytic subunit B)
- STUB1 (STIP1 homology and U-box containing protein 1)
- SUMF1 (sulfatase modifying factor 1)
- SYT14 (synaptotagmin 14)
- TBC1D20 (TBC1 domain family member 20)
- TBP (TATA-box binding protein)
- TGM6 (transglutaminase 6)
- TPP1 (tripeptidyl peptidase 1)
- TTBK2 (tau tubulin kinase 2)
- TTC19 (tetratricopeptide repeat domain 19)
- TUBB4A (tubulin beta 4A class IVa)
- TWNK (twinkle mtDNA helicase)
- UCHL1 (ubiquitin C-terminal hydrolase L1)
- VLDLR (very low density lipoprotein receptor)
- VPS53 (VPS53 subunit of GARP complex)
- WDR45 (WD repeat domain 45)
- WDR81 (WD repeat domain 81)
- WWOX (WW domain containing oxidoreductase)
- ZNF335 (zinc finger protein 335)
- ZNF592 (zinc finger protein 592)

Set: cerebellar atrophy
Atrophy (wasting) of the cerebellum. (Human Phenotype Ontology, HP_0001272)
Link: http://compbio.charite.de/hpoweb/showterm?id=HP:0001272
